Organism: Homo sapiens
Source: Enrichr library Rare Diseases GeneRIF ARCHS4 Predictions
Set type: genes associated with a disease
Resource: https://www.ncbi.nlm.nih.gov/gene/about-generif

Genes (200):
CAMSAP3 PTPRU CNOT3 CHD3 UBR4 MXRA7 LRP5 NOMO2 ARCN1 SIPA1L3 TRAPPC10 RNF40 PTPN23 DVL3 IRAK1 MAFA ARHGAP35 ATN1 PRR12 NUMA1 MTA1 TRRAP INPPL1 RANGAP1 SEC16A
LARP1 GNB1 CIC ZCCHC14 KHSRP INTS1 UBA1 MOGS RRBP1 PIEZO1 U2AF2 TBC1D9B ABCC8 PLXNA1 SLC4A2 PDX1 CPE SRCAP UBE2M NFE2L1 HUWE1 BAG6 ERO1B MARK2 TMEM184B
NACC1 SETD1A HNRNPUL1 SEPTIN9 BCL9L CASR CREB3L2 SYT7 TRIP12 PRPF19 PIP5K1A ARFGEF2 GPR107 CLTC SUPT6H CENPB KDM5C ASXL1 KLC2 SLC7A2 CSNK1E SEC61A1 ADCYAP1 SCAF1 GNAS
PIK3R2 FLNB ACLY MGAT4B CHERP SENP3 PCSK1 CHPF TRIM28 BCAR1 RAP1GAP2 TNRC18 PRKCSH RP11-958N24.1 DVL1 DYNC1H1 PHRF1 SMG5 SCRIB PRPF8 ANKRD52 EEF2 MYH9 INCENP HCFC1
DSP RALGAPB GANAB GTF3C1 UBE3C LMTK2 IGF2R MAZ UGGT1 PCNX3 AFF4 LMNB2 ITPR3 STRN4 ZDHHC5 SLC39A7 NOMO1 RAD23B POM121 GBF1 FBXL19 VAV2 CANT1 DAG1 FGFRL1
NPLOC4 TCF20 CARM1 WFS1 SACK1H PTBP1 MPRIP NOP9 CMTM4 FAM168B CLUH LSM14B ATRN ZNF664 FUBP3 IRF2BP1 PRRC2A ATXN7L3 HNRNPL ACTN4 TNPO2 DIDO1 MBTPS1 GIPC1 SREBF2
BAZ2A HTT CEP170B VAPB WNK1 NCOR2 SLC7A1 MED13 AKT1 ACIN1 SBF1 SRRM2 LRRC59 ZC3H7B POLR2A RAI1 FOXP4 FBRSL1 SMARCD2 PLXNB2 TRIO ZNF777 UBQLN1 TAOK2 CHD4
ZNF768 HDLBP PTMS CCDC85C SURF4 SPINDOC CACNA1H NSD1 TMEM63B ATXN2L CDC42EP1 AP3D1 RNF169 UPF1 MTCL2 PRRC2B BLTP2 EIF4G1 CDC42BPB GCN1 ERF PLCG1 AKT1S1 UBE2Z PKD1P1

Gene set: Functioning pancreatic endocrine tumor
